Organism: Homo sapiens
Source: Harmonizome dataset Pathway Commons Protein-Protein Interactions
Set type: interacting protein
Association: protein-protein associations from low-throughput or high-throughput protein-protein interaction data
Measurement: association by data aggregation

Genes (51):
CBX1 CBX4 CBX5 CDC73 CTR9 DAXX DNMT1 DNMT3B DNMT3L EED EHMT1 EHMT2 EZH2 F8A1 H3-3A H3C15 H3C2 HDAC1 IRF9 LEO1 MPHOSPH8 MYC NEDD8 NRIP1 PAF1
PIAS1 PIAS2 POLR2A POLR2C POLR2H PRMT5 PTGES3 RB1 RPS8 RTF1 SALL3 SETDB1 SPI1 SUMO1 SUV39H1 TERF2IP TFAP2A TRIM28 UBC UBE2I UHRF1 UHRF2 USP7 ZBTB17 ZBTB18
ZFP57

Gene set: DNMT3A
DNA (cytosine-5-)-methyltransferase 3 alpha. CpG methylation is an epigenetic modification that is important for embryonic development, imprinting, and X-chromosome inactivation. Studies in mice have demonstrated that DNA methylation is required for mammalian development. This gene encodes a DNA methyltransferase that is thought to function in de novo methylation, rather than maintenance methylation. The protein localizes to the cytoplasm and nucleus and its expression is developmentally regulated. Alternative splicing results in multiple transcript variants encoding different isoforms. [provided by RefSeq, Jul 2008] (NCBI Entrez Gene Database, 1788)
Link: http://www.ncbi.nlm.nih.gov/gene/1788
